Organism: Mus musculus
Source: Alliance of Genome Resources curated wild-type expression
Aspect: anatomical structure

Genes expressed here (28):
- Prdm12 (PR domain containing 12): (TS15, RNA in situ) PMID:19050759
- Tfap2c (transcription factor AP-2, gamma): (TS15, RNA in situ) PMID:8808408
- Kat8 (K(lysine) acetyltransferase 8): (TS15, RNA in situ) PMID:17517537
- Sfrp1 (secreted frizzled-related protein 1): (TS15, RNA in situ) PMID:9739103
- Tubb3 (tubulin, beta 3 class III): (TS15, immunohistochemistry) PMID:24214099; (TS15, immunohistochemistry) PMID:12217323
- Panx1 (pannexin 1): (TS15, RNA in situ) PMID:26453396
- Notch1 (notch 1): (TS15, RNA in situ) PMID:8645602
- Crabp2 (cellular retinoic acid binding protein II): (TS15, RNA in situ) PMID:1333403
- Nhlh1 (nescient helix loop helix 1): (TS15, RNA in situ) PMID:11401431; (TS15, RNA in situ) PMID:14516669
- Amer3 (APC membrane recruitment 3): (TS15, RNA in situ) PMID:20503382
- Bmp6 (bone morphogenetic protein 6): (TS15, immunohistochemistry) PMID:8421061
- Glis2 (GLIS family zinc finger 2): (TS15, RNA in situ) PMID:11262234
- Hsp90aa1 (heat shock protein 90, alpha (cytosolic), class A member 1): (TS15, immunohistochemistry) PMID:12136260
- Olfm1 (olfactomedin 1): (TS15, RNA in situ) PMID:14613977
- Nefm (neurofilament, medium polypeptide): (TS15, immunohistochemistry) PMID:9256345
- Neurog2 (neurogenin 2): (TS15, RNA in situ) PMID:11532923; (TS15, RNA in situ) PMID:10357893
- Neurod1 (neurogenic differentiation 1): (TS15, RNA in situ) PMID:22513373; (TS15, RNA in situ) PMID:25410908
- Gadd45g (growth arrest and DNA-damage-inducible 45 gamma): (TS15, RNA in situ) PMID:21843656
- Sox10 (SRY (sex determining region Y)-box 10): (TS15, knock-in reporter) PMID:17897962; (TS15, RNA in situ) PMID:12086465; 2 more
- Kat5 (K(lysine) acetyltransferase 5): (TS15, RNA in situ) PMID:17517537
- Sox8 (SRY (sex determining region Y)-box 8): (TS15, knock-in reporter) PMID:11564878
- Stmn2 (stathmin-like 2): (TS15, RNA in situ) PMID:9389448
- Cdh6 (cadherin 6): (TS15, RNA in situ) PMID:9126293
- Zeb1 (zinc finger E-box binding homeobox 1): (TS15, RNA in situ) PMID:9389660
- Mif (macrophage migration inhibitory factor (glycosylation-inhibiting factor)): (TS15, RNA in situ) PMID:10473131
- Foxd3 (forkhead box D3): (TS15, RNA in situ) PMID:9767163
- Casz1 (castor zinc finger 1): (TS15, RNA in situ) PMID:12351199
- Tmem132e (transmembrane protein 132E): (TS15, RNA in situ) PMID:35690356

Further genes annotated to more specific terms (85):
Trp53inp2, Cdc45, Atoh1, Nsun3, Six4, Irx1, Nsun5, Numbl, Arnt, Phox2a, Tes, Hoxb1, Hoxb2, Mcc, Neurod4, Prox2, Fgf17, Myt1, Ntn3, Mir103-1, Phox2b, Cracd, Etv5, Fgf18, Myo7a,
Isl1, Otx2, Dll3, Neurog1, Crabp1, Nsun2, Pou4f2, Zfp24, Epha2, Nhlh2, Itga4, Lingo1, Nrp1, P2rx3, Nhp2, Rhbdl3, Dab2, Hes6, Pou4f1, Heyl, Tfap2a, Irx3, Hif1a, Gap43, Plp1,
Kirrel3, Hoxa2, Rapgef5, Rhob, Reln, Ric8a, Dbh, Drgx, Rps6kb1, Eya1, Fgf3, Epha5, Ednrb, St18, Six1, Ntrk2, Lingo3, Fgf10, Pcp4, Fscn1, Daam1, Ednra, Nrp2, Fgf8, Gtf2ird1,
Mir130a, Gadd45a, Eya2, Ret, Tmsb4x, Nsun6, Mir103-2, Mir130b, Celsr3, Nsun4

Structure: cranial preganglion
Identifier: EMAPA:36064
Parent terms: is a central nervous system ganglion
Child terms with annotated genes: facio-acoustic preganglion complex (67); glossopharyngeal preganglion (27); glossopharyngeal-vagus preganglion complex (9); trigeminal preganglion (68); vagus preganglion (21)
